Phenotype: Hyperleukocytosis
Species: Homo sapiens
Database: Human Phenotype Ontology gene annotations
Description: Hyperleukocytosis is commonly defined as a white blood cell (WBC) count of greater than 100,000 luekocytes per microliter.
Identifier: HP:6001425
Parent terms: is a Increased total leukocyte count

Genes with this phenotype in their diseases (1):
- IL27RA (interleukin 27 receptor subunit alpha): Immunodeficiency 134 (Epstein-Barr virus-specific) (OMIM:621405, 2/2)
